Pathway: BIOCARTA_EIF4_PATHWAY
Species: Rattus norvegicus
Database: MSigDB C2, Enrichment Map gene sets
Note: members projected from human orthologs

Genes (22):
Mapk3, Mknk1, Eif4a2, Eif4a1, Pdk2, Prkcb, Mtor, Ghr, Eif4g3, Eif4g1, Irs1, Mapk14, Pdpk1, Pik3r1, Pten, Akt1, Eif4g2, Eif4e, Pabpc1, Prkca, Eif4ebp1, Mapk1
